# NTRK3-AS1

Organism: Homo sapiens
Source: Enrichr library lncHUB lncRNA Co-Expression
Set type: genes whose expression correlates most with the named gene across public RNA-seq samples
Resource: https://amp.pharm.mssm.edu/lnchub/

Genes (100):
- ACSBG2 (acyl-CoA synthetase bubblegum family member 2)
- ACTL7A (actin like 7A)
- ACTL7B (actin like 7B)
- ACTL9 (actin like 9)
- ACTRT2 (actin related protein T2)
- ADAM22 (ADAM metallopeptidase domain 22)
- ADAM30 (ADAM metallopeptidase domain 30)
- ADGRB3 (adhesion G protein-coupled receptor B3)
- ADGRL3 (adhesion G protein-coupled receptor L3)
- ANKRD7 (ankyrin repeat domain 7)
- APBB1 (amyloid beta precursor protein binding family B member 1)
- APC2 (APC regulator of Wnt signaling pathway 2)
- ATCAY (ATCAY kinesin light chain interacting caytaxin)
- BOD1L2 (biorientation of chromosomes in cell division 1 like 2)
- BPIFA3 (BPI fold containing family A member 3)
- C10orf53 (chromosome 10 open reading frame 53)
- C10orf62 (chromosome 10 open reading frame 62)
- C16orf78 (chromosome 16 open reading frame 78)
- C16orf82 (chromosome 16 open reading frame 82)
- C1orf185 (chromosome 1 open reading frame 185)
- CAPZA3 (capping actin protein of muscle Z-line subunit alpha 3)
- CATSPERZ (catsper channel auxiliary subunit zeta)
- CCDC42 (coiled-coil domain containing 42)
- CCDC70 (coiled-coil domain containing 70)
- CCT8L2 (chaperonin containing TCP1 subunit 8 like 2)
- CETN1 (centrin 1)
- CIMIP4 (ciliary microtubule inner protein 4)
- CMTM2 (CKLF like MARVEL transmembrane domain containing 2)
- CRMP1 (collapsin response mediator protein 1)
- CYLC2 (cylicin 2)
- DNAJB8 (DnaJ heat shock protein family (Hsp40) member B8)
- DNAJC18 (DnaJ heat shock protein family (Hsp40) member C18)
- DNER (delta/notch like EGF repeat containing)
- FAM24A (family with sequence similarity 24 member A)
- FSCB (fibrous sheath CABYR binding protein)
- FXYD6 (FXYD domain containing ion transport regulator 6)
- GARIN3 (golgi associated RAB2 interactor family member 3)
- GK2 (glycerol kinase 2)
- GNAO1 (G protein subunit alpha o1)
- H1-7 (H1.7 linker histone)
- HMGB4 (high mobility group box 4)
- IQCF2 (IQ motif containing F2)
- IQCF3 (IQ motif containing F3)
- IRGC (immunity related GTPase cinema)
- KIF2B (kinesin family member 2B)
- LELP1 (late cornified envelope like proline rich 1)
- LHFPL4 (LHFPL tetraspan subfamily member 4)
- NAP1L3 (nucleosome assembly protein 1 like 3)
- NCAM1 (neural cell adhesion molecule 1)
- NCAM2 (neural cell adhesion molecule 2)
- NLGN2 (neuroligin 2)
- NTRK3 (neurotrophic receptor tyrosine kinase 3)
- ODF1 (outer dense fiber of sperm tails 1)
- P3R3URF (PIK3R3 upstream open reading frame)
- PAPOLB (poly(A) polymerase beta)
- PCDHGA1 (protocadherin gamma subfamily A, 1)
- PCDHGA10 (protocadherin gamma subfamily A, 10)
- PCDHGA12 (protocadherin gamma subfamily A, 12)
- PCDHGA2 (protocadherin gamma subfamily A, 2)
- PCDHGC4 (protocadherin gamma subfamily C, 4)
- PCDHGC5 (protocadherin gamma subfamily C, 5)
- PDHA2 (pyruvate dehydrogenase E1 subunit alpha 2)
- PDZD4 (PDZ domain containing 4)
- PEA15 (proliferation and apoptosis adaptor protein 15)
- PGK2 (phosphoglycerate kinase 2)
- PHF7 (PHD finger protein 7)
- PHYHIPL (phytanoyl-CoA 2-hydroxylase interacting protein like)
- POM121L12 (POM121 transmembrane nucleoporin like 12)
- POU6F1 (POU class 6 homeobox 1)
- PPP3R2 (protein phosphatase 3 regulatory subunit B, beta)
- PRKACG (protein kinase cAMP-activated catalytic subunit gamma)
- PRM1 (protamine 1)
- PRM2 (protamine 2)
- PRM3 (protamine 3)
- PRR30 (proline rich 30)
- RND2 (Rho family GTPase 2)
- RNF112 (ring finger protein 112)
- SCP2D1 (SCP2 sterol binding domain containing 1)
- SEPTIN12 (septin 12)
- SMCP (sperm mitochondria associated cysteine rich protein)
- SPATA3 (spermatogenesis associated 3)
- SPEM1 (spermatid maturation 1)
- SPEM2 (SPEM family member 2)
- SPPL2C (signal peptide peptidase like 2C)
- SSMEM1 (serine rich single-pass membrane protein 1)
- SUN5 (Sad1 and UNC84 domain containing 5)
- TEX38 (testis expressed 38)
- TEX44 (testis expressed 44)
- TEX51 (testis expressed 51)
- TKTL2 (transketolase like 2)
- TMOD2 (tropomodulin 2)
- TNP2 (transition protein 2)
- TPD52L3 (TPD52 like 3)
- TRIM9 (tripartite motif containing 9)
- TSSK1B (testis specific serine kinase 1B)
- UBQLN3 (ubiquilin 3)
- ZDHHC22 (zDHHC palmitoyltransferase 22)
- ZEB1 (zinc finger E-box binding homeobox 1)
- ZNRF4 (zinc and ring finger 4)
- ZPBP (zona pellucida binding protein)
